epoxide metabolic process
Aspergillus nidulans FGSC A4, Gene Ontology annotations

The chemical reactions and pathways involving epoxides, compounds in which an oxygen atom is directly attached to two adjacent or non-adjacent carbon atoms of a carbon chain or ring system; thus cyclic ethers.

Identifier: GO:0097176
Synonyms: epoxide metabolism
Parent terms: is a metabolic process
Aspect: biological process
Evidence codes: IBA biological aspect of ancestor

Genes annotated directly (2):
- ANIA_05262 (epoxide hydrolase): involved in, IBA
- ANIA_03017 (epoxide hydrolase family protein): involved in, IBA
